# M13.29 Protein modification

Organism: Homo sapiens
Source: BloodGen3 blood transcription modules
Method: co-expression across 16 blood transcriptome conditions

Genes (65):
SLC35A4 AAR2 COPS6 FAAP20 SLC35H1 HSD17B10 NDUFA10 PBXIP1 RCN1 PYGB SAC3D1 SLC52A2 PITRM1 GMPPA EIPR1 SNRPA PHF1 BCL2L12 MRPS5 TERF2 TTC38 ERCC3 ZFPM1 YEATS2 CISH
P2RX4 GTF2F1 ANTKMT LOC731314 H1-10 NCBP1 ZNF324 UBR7 TRIM26 DPM3 SSBP4 TMEM63A CRELD1 RNF121 SLC25A1 WDR46 ABCF1 BRPF1 TESK1 ZNF263 SELENON DHX30 CCAR2 NELFB SLC35B2
HMGA1 ZFYVE19 SH3BP1 MCM5 POLA2 MPV17 ATG101 ARL6IP4 NFATC3 ORAI1 MIB2 PTPN7 AKR7A3 TMEM39B ARMH1

Module aggregate: A2
